parallel actin filament bundle assembly
Dictyostelium discoideum, Gene Ontology annotations

Assembly of actin filament bundles in which the filaments are tightly packed (approximately 10-20 nm apart) and oriented with the same polarity.

Identifier: GO:0030046
Parent terms: is a actin filament bundle assembly
Aspect: biological process
Evidence codes: IBA biological aspect of ancestor; IDA direct assay

Genes annotated directly (1):
- abpB (34 kDa actin-binding protein): involved in, IDA PMID:26327373; IBA
